GO term: protein complex oligomerization
Species: Candida dubliniensis CD36
Database: Gene Ontology annotations
Description: The process of creating protein oligomers, compounds composed of a small number, usually between three and ten, of component monomers; protein oligomers may be composed of different or identical monomers. Oligomers may be formed by the polymerization of a number of monomers or the depolymerization of a large protein polymer.
Identifier: GO:0051259
Synonyms: protein oligomer assembly; protein oligomer formation; protein oligomerization
Parent terms: is a protein-containing complex assembly
Aspect: biological process
Evidence codes: IEA electronic annotation

Genes annotated directly (1):
- CD36_15270 (J-type chaperone): acts upstream of or within, IEA
